Gene list: Teratozoospermia MP:0005578
Species: Mus musculus
Database: Enrichr library MGI Mammalian Phenotype Level 4 2024
Set type: genes associated with a phenotype
Resource: http://www.informatics.jax.org/

Genes (129):
Taf7l, Cdc14a, Cfap44, Prss50, Prnp, Cct6b, Wdr62, Ide, Rpl39l, Cetn1, Neurl1a, Hook1, Gtsf1, Gmcl1, Lrguk, Cstf2t, Adcy10, Ttll1, Tssk3, Parp11, Fyn, Fbxo7, Hadh, Rara, Ido1,
Chd5, Cfap43, Csnk2a2, Adad1, Poc1b, Septin4, Ggnbp1, Clip1, Rxrb, Cadm1, Pick1, Brdt, Actl7b, Spag6, Agbl5, Prm1, Armc2, Cfap65, Kpna2, Prnd, Iqcg, Prm2, Cox7b2, Elovl2, Pithd1,
Fshr, Agpat3, Sirt1, Mtmr14, Pms2, Brwd1, Arl2bp, Oca2, Ttll5, Ttc21a, Camk4, Dzip1, Nectin2, Baz1a, Atat1, Hmgb2, Zpbp2, Osbp2, Catsper3, Ahr, Esr1, Agtpbp1, Spmap2, Ift56, Dcun1d1,
Hoatz, Crem, Galnt3, Ncoa2, Npc1, Spata6, Nphp1, Tgfb2, Reep6, Prss21, Golga3, Ncoa5, Galntl5, Spink2, Sypl1, Cfap119, Ing2, Bmi1, Psme4, Ube2j1, Hipk4, Xpo4, Tex19.1, Adgrg2, Wdr11,
Lztfl1, Bscl2, Ube2b, Ttll9, Kcng4, Ddhd1, Gnrhr, Tsks, Meig1, Fhl5, Atp1a4, Dcaf17, Cabcoco1, Ccnyl1, Ccdc62, Egr4, Cnot7, Alkbh5, H1f7, Arsa, Spatc1l, Hmga2, Serpina5, Jund, Tnp2,
Mlx, Septin12, Cep78, Smpd1
